Compound: 6-Mercaptopurine
Species: Homo sapiens
Database: DSigDB
Evidence: ChEMBL activity

Targets (12):
- TP53 (tumor protein p53): Potency 7943.3 nM
- ALDH1A1 (aldehyde dehydrogenase 1 family member A1): Potency 7943.3 nM
- CYP1A2 (cytochrome P450 family 1 subfamily A member 2)
- HBB (hemoglobin subunit beta): Potency 3162.3 nM; Potency 6309.6 nM
- KDM4E (lysine demethylase 4E): Potency 19952.6 nM
- CYP3A4 (cytochrome P450 family 3 subfamily A member 4)
- CYP2C9 (cytochrome P450 family 2 subfamily C member 9)
- CYP2C19 (cytochrome P450 family 2 subfamily C member 19)
- KDM4A (lysine demethylase 4A): Potency 6309.6 nM
- BAZ2B (bromodomain adjacent to zinc finger domain 2B): Potency 50118.7 nM
- CYP2D6 (cytochrome P450 family 2 subfamily D member 6 (gene/pseudogene))
- TDP1 (tyrosyl-DNA phosphodiesterase 1): Potency 31622.8 nM
